Transcription factor: NEUROD6 (neuronal differentiation 6)
Species: Homo sapiens
Database: ChEA3 tissue library, pancreas
Content: genes co-expressed with the factor in samples of this tissue

Co-expressed genes (300):
TMEM174, RP11-216M21.9, RP1-192P9.1, RP11-524L6.2, ASS1P6, UMOD, ALDH7A1P3, SULT1D1P, FABP3P2, COX5BP1, CTD-2501O3.2, RP11-267D19.2, PAICSP2, RP11-451J24.1, ATP5F1BP1, ATP6V1E1P1, RP11-109P14.8, RP11-272G22.2, AC079305.5, MRPL2P1, RP11-438O11.1, RP11-92C4.4, RP11-758G22.1, RP11-560G2.2, RP11-44N17.1,
RP4-724P12.1, RP11-77P16.1, MTND1P26, GAPDHP51, RP11-166J22.1, AHCYP5, RP13-75G22.1, VDAC1P2, MTATP6P14, RP11-154D3.1, ARL6IP1P1, ACTR3P3, RP1-136J15.5, SDC4P, SLC12A1, RP11-30M20.1, OR51E1, CYCSP48, DNM1P33, VTI1BP3, CALCA, EEF1A1P27, COX6CP16, RP11-147K6.2, AHCYP7,
RP3-406A7.1, VDAC1P10, RPL7P5, RP11-434I12.5, PGAM1P2, RP11-204K16.1, VDAC1P3, ATP5MC2P1, RP11-958J22.2, FTH1P2, AC092573.2, RP11-307I14.2, RP3-510O8.3, EEF1A1P15, RP5-972B16.2, TUBB8P6, AC114755.4, COX6CP10, SLC34A1, HNRNPH1P2, MYL6P2, RP11-795H16.2, RP11-252C24.2, HNRNPA1P18, VTI1BP1,
RP11-555H23.1, RPS23P7, RP11-18B16.1, ATP5PBP7, SDHDP2, VDAC2P2, RAD23BP2, RP11-265B8.5, NDUFB9P2, RPL7AP38, GAPDHP46, RP11-467N20.7, COP1P1, RP11-265G8.3, TBCAP1, BTF3P7, VDAC1P5, AC104076.2, DNAJA1P5, VDAC1P11, ATP5F1AP7, PSAT1P2, AC104651.2, AC005229.5, SLC25A5P5,
RPSAP25, B3GNT2P1, DNAJA1P3, NUCLEOLINP2, RP11-313E4.1, IPPKP1, SEPHS2P1, PMPCAP1, GAPDHP44, AK4P6, RP5-836E8.1, RP1-3E10.2, RP5-877J2.1, HSPE1P9, SEPTIN7P8, PHB1P10, RIOK3P1, RP11-804H8.5, EEF1B2P2, RP11-389O22.4, CFL1P4, RP11-388B24.4, RPS4XP21, MTND5P10, AFG3L2P1,
GAPDHP29, SUCLG2P2, AC068137.13, PEBP1P2, RP11-305L7.5, RP11-30K9.7, FTH1P5, SNRPGP8, SLC31A1P1, RPLP0P11, ARL2BPP2, MTCYBP19, EEF1A1P17, PNKDP1, AC111200.7, RP13-313G19.2, RP11-429H5.1, RP11-572M11.2, NECAP1P1, RP11-343B5.1, PPP1R2P5, UBBP3, FTH1P16, RP11-482L11.1, AHCYP2,
RP11-641C17.1, RPSAP28, HINT1P2, ENSAP1, GK2, HSPA8P14, RP11-52I18.1, HNRNPKP1, COPS5P1, CTA-714B7.4, HSP90AB6P, RP6-204F4.2, KCNJ1, RP11-438L7.3, RP11-329A14.2, CCT4P1, RP11-452K20.1, RP1-146I3.1, GNAI2P1, CTC-235G5.2, RP11-759L5.2, RP11-361A23.3, MTCYBP5, RP11-481K9.4, PRKAR1AP1,
ASS1P5, WNT11, CTD-2061E19.1, EIF1P4, RP11-543B16.2, CTAGE10P, EIF4A1P6, BRD7P5, RPSAP31, CCNQP1, CAV1, AF131215.1, RP11-716A19.3, PKP4P1, AHCYP8, UBE2WP1, ATP2B2, RP6-218J18.2, EEF1A1P12, HPRT1P2, HSPA1L, UBE2D3P2, CYCSP1, HNRNPA1P74, HMGB1P12,
GAPDHP63, HNRNPA3P16, RPL10L, CCNA1, BMI1P1, FOXE1, ACTBL2, AC125238.2, RP11-347C18.1, PFN1P11, RP11-616L12.4, PLP1, CNN2P10, DPP3P1, BIRC8, HNRNPH1P3, DYNLL1P3, RP5-1158E12.2, RP11-672L10.5, ZFAND6P1, HNRNPA1P46, RP11-471G13.2, KB-1205A7.1, CNOT7P1, NXPH1,
ALDOAP2, POTEKP, ALDOAP1, RPL4P4, UGT1A4, UBBP1, TRPM8, EEF1DP5, CDV3P1, BRWD1P1, RPL4P3, RP11-543E8.2, RPL29P24, CTD-2620I22.2, RP4-580O19.2, THSD7A, SULT1C3, AC010894.4, HNRNPKP3, FCF1P6, RP11-172C16.4, GAPDHP37, STRADBP1, CDK5P1, RP11-636N17.1,
RP11-538P18.1, RP11-561N12.1, SETP1, RPSAP63, IGBP1P3, RP11-8J9.5, RPL34P33, GAPDHP40, BLOC1S2P1, CTB-85P21.1, RP5-854E16.2, BET1P1, CTAGE1, BTF3P9, IMMTP1, TECRP2, SOCS5P5, CAMK2A, RPS7P6, HMGB3P31, RP4-803A2.1, VTA1P2, GMCL2, RP11-344L21.1, PKMP2,
RP11-963H1.1, XXBAC-B444P24.10, RP1-182O16.1, RP11-286H14.4, LA16C-60G3.7, SEPTIN7P7, GPX1P1, AC009413.2, ENTR1P2, THAP12P6, RP6-29D12.3, SLC12A3, CYCSP33, MMD2, FLNB, TUBB8P9, IMPDH1P4, ADIRF, RP13-88F20.1, CYP4F9P, RP11-512F24.1, AC018880.2, EEF1A1P10, TUBB4AP1, MTCYBP12
